Organism: Homo sapiens
Source: Harmonizome dataset GEO Signatures of Differentially Expressed Genes for Diseases
Set type: disease perturbation
Association: gene-disease associations by differential expression of gene following disease perturbation
Measurement: gene expression by microarray

Increased expression (300):
LXN MEOX2 MAN2A1 FRZB SERPINE2 EEIG2 YWHAH LYN GAS2 ELOVL1 CNN3 MTMR12 FSTL1 WIPF1 CMTM3 GASK1B MEST ASPN ESYT2 MYH7 PRRG3 CSRP2 ARL6IP1 ARMCX2 TSPAN6
POSTN NID2 LOXL1 C1QB NCKAP1L IL2RG CDK1 FILIP1L CAPG ACSL5 ICAM2 PPIC DYNLL1 CERCAM VIM KCTD12 PRC1 TACC3 MTHFD2 CENPT CEBPG TSPAN2 ITGA6 CASP8 ADSS2
MFAP5 NUCB2 SNX7 SMAD1 MGAT2 DPY19L1 GPRC5B ATP6AP2 TES FMNL3 NIBAN2 RAD51AP1 NUAK1 UPF3A H2AZ1 SAMD9L COL6A3 S100A10 ROBO4 RGS19 RELL1 SH3BGRL SKA1 MCM6 TUBA1A
CILP MEOX1 TRIM47 S100A6 COL5A2 PTPN12 CKS1B TSPAN14 PAPSS1 LBR CTSZ MCAM NUPR1 MARCKSL1 MRC1 TGFBI COL3A1 TGFB3 GDA CEP170 LUM MALL MAD2L1 TSPO C1orf54
UHRF1 PHTF1 PXDN PCDH17 CAVIN3 TUBB2B PLS3 SEPTIN5 PLA1A CCR2 SHROOM4 CHSY1 HAUS3 C1QA ITPRIPL2 CD34 H2AX POGLUT3 CTSK MYCT1 COL6A2 ALOX5AP FAM111A GNAI3 PRAF2
CKAP2 TMEM237 CYB561 ANXA3 CKS2 ARHGAP11A TFPI2 CD109 F13A1 TRIB3 ATP8B1 TUBB MYL9 TIPE1 HIGD1B COL1A2 DCK COL18A1 JUN DAGLA SHCBP1 SH3BGRL3 PIMREG CSNK1G3 ADCY7
FXYD5 YWHAQ COL5A1 ABCG2 ARL4C EPS8 UBE2L6 GIMAP8 NHERF4 SRPX2 LPAR1 IFT122 TCEAL9 SERTAD4 HEXB RNF19A PGRMC1 FAM91A1 NSD2 NDN SLC38A4 SERPINE1 SOAT1 IFIH1 CNOT6
HMGB2 LSP1 ORC6 MYLK TAGLN CCNYL1 AURKB ANXA4 RNF145 PRELID1 IFITM2 SGTB CCND1 MCM3 GPR153 POLDIP3 E2F7 TIMP1 IFIT2 IPO9 JPT1 SYNPO SMC4 KDSR ITGA1
RPS6KA1 ARB2A DUSP26 PLK4 BGN EDEM1 CRLF2 IER5 DPYSL3 AHNAK2 BRCA2 IL3RA PNP TGFB2 RBMS3 PMP22 CMIP FAM171A1 MCM5 NIBAN1 DEK KCTD17 NRM CDR2 GXYLT1
TPM3 NANS PECAM1 TK1 MATN2 SCPEP1 PRSS23 LITAF TMEM165 PGM2 CD68 ADAM18 THY1 BIRC5 CPM STX2 SLC30A4 N4BP3 ADAM9 PKD2 ALDH1A2 COL8A1 MYO1B CST6 COLEC12
PLK1 PBK YIPF5 COL6A1 RPL3 CARHSP1 P2RY6 SERP1 REEP3 NOSTRIN CRIP1 DSEL PHLDA3 RBP1 PRND SYNPO2L PDE3B ZMAT3 BAX ADAMTS1 ADAMTSL2 TAGLN2 YWHAB REEP4 MAPRE1
PCDH19 TRAM1 CD9 FBXO5 SPARCL1 GUSB NCAPD2 ANO6 CCN2 FYN PSAT1 MTMR2 EDA2R PALD1 KCNK6 DUSP3 GMDS TUBA1C GRN ANKRD1 PTGIR KDELR3 RTN4 CAPZA1 AIDA

Decreased expression (300):
ZBTB11 LIG4 ARMH4 GNL2 LSM14B RSF1 AUTS2 TYW3 TBP RMND1 TRPM4 NFIA LONP2 ZBTB20 LGALS4 ADPRM MFSD6 SCAF8 DIS3L TM4SF5 SLC20A2 BPTF TMCC3 LIPE PROSER1
THRSP CBLL1 EGFLAM UBA6 TMEM42 PDP2 NDST1 GDPD3 SETD6 TSLIG3B SHANK2 SUZ12 UBE2V2 BLCAP SCMH1 RBFOX1 MYLK3 VWA7 PSEN2 ATG10 SLC4A3 NUP153 PEX11A RICTOR ELAC1
NRDC PPP1R3A TBCEL ZNF629 ZFYVE26 PPM1K FAM110C TMEM268 SPMIP8 PDE4A RBM24 C14orf93 AMY2A SLC25A34 KCNV2 ANO10 GATA6 PLAGL1 KYAT3 TXNL1 SNED1 PNPT1 COIL ZCRB1 TPMT
TEK STK39 ECHDC2 ECHDC1 PLIN2 BNC1 BCL2L11 PEX1 SDHA SLC35E4 ABL2 ZNF512 KAT2B SLC25A42 RBM15 IRAK1BP1 L2HGDH ZNF395 WAC APPL2 ZNF148 MTTP BCL9 ADGRL4 EPC2
NOC2L POC1B TRPC5 AKAP8 HEATR3 GABPA CLPX PLXNB1 HMGCS2 R3HDM2 USF3 MAOB IL10RB RXRB SETD3 PPP4R2 UBL3 CASTOR2 KANSL1L NIPA1 MARCHF9 HECA SAFB FMN1 METTL15
BNIP5 ULK1 MAST2 PDE8B CHD6 LYSMD3 WIZ MTM1 ZNF219 ZHX2 ROCK1 WNK2 HDAC2 SMPDL3A ARAP2 YBX2 SCHIP1 ALDH4A1 IAPP MLH3 SCARF1 EGLN3 UBN2 VLDLR PDE7A
DDX19B MYH14 SLC25A3 FRYL TNS1 METTL14 P2RY14 FAM168B LRFN3 MFAP3L LENG8 DNAJC16 TOB2 WFIKKN2 FGA ATP2A2 GLIS3 PCMTD1 MSI2 MDM2 PBX1 ADGRF5 IGFBP6 PODXL2 GPATCH8
TNIK PPP4R3B UBR2 TM4SF1 TNRC6B AMOTL2 LCOR ZC3H8 AASDH TBC1D4 LAMA3 YY1 CLCN3 FGB MARCHF7 EGLN1 CLK1 PDPR ARID1B AQP4 FSTL4 PIK3R4 SIK3 XPO4 WHRN
ALDH5A1 LZIC ALDH9A1 DENND3 SGCD LSM14A RAB3GAP1 NEK7 SLC9A2 ENY2 FMO4 GIGYF1 DUSP10 GRIK5 CERT1 JMY MED1 CPEB3 VWA8 MYOCD ACSS1 KLF15 CFAP410 NCOA1 MLYCD
H3C4 LYSMD4 BEND5 BID CCPG1 ATN1 POLR3GL FITM2 VEZF1 CNGB3 GKAP1 TRIM39 FAH DENND4C EPB41 CACNA1C SLC12A9 ADNP2 ARMC1 ECH1 TMEM170B ACSL6 PTGFR GATA2 CREG1
XPOT BNIP3 MAPK6 CLK4 AKAP3 ECE1 HYCC1 ADGRL1 TRAF3IP2 MTRES1 KCNJ3 ZNF639 NXF1 ZMYM2 TAF1A DTWD2 BRD8 FGD4 DCAF4 GDPD1 KDM4A RNF10 AKAP10 CNOT4 ADK
OXSR1 DIXDC1 KIF18A PRSS55 OTUD7B PARP11 CRYBG3 SGO2 DIP2C AGPAT3 SLC33A2 SUSD3 DUSP18 KCNA1 GPR162 GRAMD4 MRPL16 PPP6R3 MPHOSPH9 ZNF865 OCIAD1 DMPK RB1CC1 ZNF280B C5orf63

Set: Cardiac Hypertrophy_Myocardial tissue_GSE5500
Study: GSE5500
Link: http://www.ncbi.nlm.nih.gov/geo/query/acc.cgi?acc=GSE5500
